# S-adenosylmethionine metabolic process

Organism: Arabidopsis thaliana
Source: Gene Ontology annotations
Aspect: biological process
Evidence codes: IEA electronic annotation; IMP mutant phenotype

The chemical reactions and pathways involving S-adenosylmethionine, S-(5'-adenosyl)-L-methionine, an important intermediate in one-carbon metabolism.

Genes annotated directly (5):
- AT5G17660 (tRNA (guanine-N-7) methyltransferase): involved in, IEA
- AT5G65860 (ankyrin repeat family protein): involved in, IEA
- MMT (methionine S-methyltransferase): acts upstream of or within, IMP PMID:12692340
- SHM7 (serine hydroxymethyltransferase 7): acts upstream of or within, IMP PMID:27622452
- TRM10: involved in, IEA

Further genes annotated to more specific terms (16):
- ARD1 (acireductone dioxygenase 1)
- ARD3 (acireductone dioxygenase 3)
- ARD4 (RmlC-like cupins superfamily protein)
- AT2G05830 (NagB/RpiA/CoA transferase-like superfamily protein)
- AT4G34840 (Phosphorylase superfamily protein)
- AT5G53850 (haloacid dehalogenase-like hydrolase family protein)
- ATARD2 (RmlC-like cupins superfamily protein)
- ATB' GAMMA (Protein phosphatase 2A regulatory B subunit family protein)
- HOG1 (S-adenosyl-L-homocysteine hydrolase)
- MAT3 (methionine adenosyltransferase 3)
- MTK (S-methyl-5-thioribose kinase)
- MTN1 (methylthioadenosine nucleosidase 1)
- MTO3 (S-adenosylmethionine synthetase family protein)
- SAHH2 (S-adenosyl-l-homocysteine (SAH) hydrolase 2)
- SAM-2 (S-adenosylmethionine synthetase 2)
- SAM1 (S-adenosylmethionine synthetase 1)

Identifier: GO:0046500
Synonyms: S-adenosyl methionine metabolic process; S-adenosyl methionine metabolism; S-adenosylmethionine metabolism; SAM metabolic process
Parent terms: is a sulfur compound metabolic process
Child terms with annotated genes: S-adenosylmethionine biosynthetic process (4); L-methionine cycle (12)
